Organism: Homo sapiens
Source: Harmonizome dataset DisGeNET Gene-Disease Associations
Set type: disease
Association: gene-disease associations curated from genetic association studies
Measurement: genetic association by data aggregation from genome-wide association and other genetic association studies

Genes (9):
- ZNF367 (zinc finger protein 367)
- ZNF217 (zinc finger protein 217)
- AR (androgen receptor)
- TRIM24 (tripartite motif containing 24)
- KDM1A (lysine demethylase 1A)
- CENPK (centromere protein K)
- CD46 (CD46 molecule)
- ASF1B (anti-silencing function 1B histone chaperone)
- AKR1C3 (aldo-keto reductase family 1 member C3)

Gene set: Prostatic Neoplasms, Castration-Resistant
Link: https://www.disgenet.org/browser/0/1/0/C3658267
